# ZNF286A (zinc finger protein 286A)

Organism: Homo sapiens
Source: ChEA3 tissue library, heart
Content: genes co-expressed with the factor in samples of this tissue

Co-expressed genes (300):
MSH6, CCDC138, PPAT, E2F5, ZSCAN12, DNA2, SMARCAD1, NUP205, CLCN5, EML4, NDC1, PALS2, MSH2, EIF4B, GSTCD, ZIK1, LDAH, ADGRV1, XRCC5, CRACD, SOX11, FZD3, HELLS, MEX3C, NPM1,
LGR4, FANCI, FLVCR1, MBTD1, NONO, MTF2, ZNF334, PURG, ZNF627, MSANTD3-TMEFF1, WNK3, KDM1A, ZNF850, HNRNPA1, TCF20, ZNF525, GMPS, ZNF737, TOPBP1, ZNF214, HAUS1, HAUS6, ZNF702P, ZNF681, GXYLT1,
BRIP1, SCML2, SUV39H2, RAD54B, PHF6, COL25A1, CTD-2561J22.2, MIS18BP1, APAF1, PRR14L, ZMYM4, SMC3, XRN2, HNRNPR, RFX3, DBF4, H2BC9, RALGPS2, ZNF608, ZNF730, FANCD2, CCNJ, MIB1, NUP50, DHX9,
NCAPG, ZNF28, BAG4, ETNK1, LTA4H, FANCB, SRPK1, CDC7, NUDT21, SLC5A3, ACVR2B, ZRANB3, PTPN13, TTF2, CCDC14, STRBP, WDR19, ZNF195, CHEK1, TAF1B, ELOVL6, NUP160, ZNF551, EIF2S3, TENM4,
WDHD1, SELENOI, CHD1L, ZNF614, ZNF33B, REST, TP53BP1, TENM3, ZSCAN29, H1-3, ZGRF1, ZFP62, PLCH1, EEF1G, RP11-255H23.2, FAM169A, ZNF749, LPIN2, ZNF43, PRKDC, FBXO5, CKAP5, ZNF616, POLD3, HMGCR,
GDI2, DSG2, SKIL, KIF15, CPSF3, JAKMIP2, PLK4, CNTNAP2, ZBTB34, ZNF146, CASK, RNF138, PRPF40A, ARHGAP11A, PRTG, ZNF138, HS2ST1, SALL4, ZNF124, DEPDC1B, IPO9, MIER3, HNRNPU, FUBP1, POLA1,
RBBP4, ZNF92, IPO5P1, TET1, HAS2, NLN, VMA21, DLGAP5, RBBP8, TGFBR1, IREB2, CHD8, SLC25A13, FADS1, CDCA7, P3H2, ADAT2, KDM6A, SERINC5, SETDB1, MIS12, ZMYM1, RBM12, CEP162, TMPO,
ZNF215, ZNF792, TDP1, ZNF107, USP6NL, DDX52, ZNF391, ANAPC1, CPSF6, YEATS2, LRP6, SLC35B4, NSD3, ARHGAP19, ZBED4, SF3B1, RPLP0, CCDC77, BRWD3, EIF3E, BNIP3P17, CAND1, BORA, RPGRIP1L, RP11-244E17.1,
TIA1, POGK, DHX57, RAB3C, C5, SPMIP5, TOP2A, MASTL, MAGI3, ARHGAP42, DYNC2H1, NUP155, ZNF443, ZDHHC20, IPO5, TTK, KIF20B, SLC35F2, SEMA3E, KIF14, ZBTB24, N4BP2, ARID2, PMS1, GAD1,
KIAA1958, CENPE, RCN2, TMEM97, STIL, CSE1L, ZNF678, PDCD11, MEIS1, ZNF740, ITGB3BP, ABHD17B, NETO2, PARD6B, PAPSS1, GTF2IP4, RPL6, DCC, SINHCAF, EZH2, RELN, WDR43, VHL, LARS1, MCM10,
AGO1, ADGRL2, RPS18, SAMD15, SPDL1, ZNF649, ARL5B, ARL6IP1, H2AC7, WDR75, C4orf46, TMEM167A, UBTD2, ADAMTS20, CBX1, CENPK, CEP57, CIP2A, TTC3, RP5-862P8.2, MID1, TIGD2, PANK3, SFPQ, SET,
CACHD1, USP1, RPS6, THOC1, CD2AP, RRP1B, NUDT11, FAT3, WDR35, MMP16, ZNF625, TPR, PPM1H, TIGD4, RP11-382A20.3, LGR5, ZBTB33, SPAG5, SCN11A, CSTF1, KEL, TFAM, HNRNPC, EIF3L, TTC17
